microRNA set: MAPK1 (ERK2) activation
Species: Homo sapiens
Database: miEAA, miRPathDB Reactome mature

microRNAs (2):
- hsa-miR-223-3p
- hsa-miR-451a
